# pigment granule transport

Organism: Homo sapiens
Source: Harmonizome dataset GO Biological Process Annotations 2023
Set type: biological process
Association: gene-biological process associations from curated gene annotations
Measurement: association by literature curation

The directed movement of pigment granules into, out of or within a cell, or between cells, by means of some agent such as a transporter or pore. (Gene Ontology, GO_0051904)

Genes (16):
- ARL6 (ARF like GTPase 6)
- BBS2 (Bardet-Biedl syndrome 2)
- BBS5 (Bardet-Biedl syndrome 5)
- BBS7 (Bardet-Biedl syndrome 7)
- BLOC1S3 (biogenesis of lysosomal organelles complex 1 subunit 3)
- BLOC1S5 (biogenesis of lysosomal organelles complex 1 subunit 5)
- BLOC1S6 (biogenesis of lysosomal organelles complex 1 subunit 6)
- GPR143 (G protein-coupled receptor 143)
- MKKS (MKKS centrosomal shuttling protein)
- MLPH (melanophilin)
- MREG (melanoregulin)
- MYO5A (myosin VA)
- RAB11A (RAB11A, member RAS oncogene family)
- RAB11B (RAB11B, member RAS oncogene family)
- RAB17 (RAB17, member RAS oncogene family)
- RAB27A (RAB27A, member RAS oncogene family)

Link: http://amigo.geneontology.org/amigo/term/GO_0051904
